Organism: Homo sapiens
Source: miEAA, GO Annotations indirect mature

microRNAs (4):
- hsa-miR-192-5p
- hsa-miR-21-5p
- hsa-miR-215-5p
- hsa-miR-150-5p

microRNA set: N4-(beta-N-acetylglucosaminyl)-L-asparaginase activity (GO:0003948)
